Organism: Xenopus tropicalis
Source: Alliance of Genome Resources disease annotations
Evidence codes: IEA electronic annotation

Associated genes (1):
- notch3 (notch 3): implicated via orthology, IEA based on NOTCH3 (Hsa)

Disease: infantile myofibromatosis 2
An infantile myofibromatosis that has material basis in heterozygous mutation in the NOTCH3 gene on chromosome 19p13.
Identifier: DOID:0070667
Synonyms: IMF2
Parent terms: is a autosomal dominant disease; is a infantile myofibromatosis
